Organism: Mus musculus (genes given as human orthologs)
Source: Harmonizome dataset MPO Gene-Phenotype Associations
Set type: phenotype
Association: gene-phenotype associations from phenotyping studies of knockout mice
Measurement: association by various assays depending on phenotype

Genes (16):
- KIF27 (kinesin family member 27)
- LLGL1 (LLGL scribble cell polarity complex component 1)
- RUNX1 (RUNX family transcription factor 1)
- UBE4B (ubiquitination factor E4B)
- NME5 (NME/NM23 family member 5)
- ADGRA2 (adhesion G protein-coupled receptor A2)
- ULK4 (unc-51 like kinase 4)
- BIRC6 (baculoviral IAP repeat containing 6)
- FLI1 (Fli-1 proto-oncogene, ETS transcription factor)
- ANXA7 (annexin A7)
- PSEN1 (presenilin 1)
- TP73 (tumor protein p73)
- JAM3 (junctional adhesion molecule 3)
- CBFB (core-binding factor subunit beta)
- BRAF (B-Raf proto-oncogene, serine/threonine kinase)
- E2F5 (E2F transcription factor 5)

Gene list: intraventricular hemorrhage
bleeding into the brain ventricles (Mammalian Phenotype Ontology, MP_0001917)
Link: http://www.informatics.jax.org/searches/Phat.cgi?id=MP:0001917
